# ion channel activity (GO:0005216)

Organism: Danio rerio
Source: FishEnrichr library GO Molecular Function 2018
Set type: genes annotated to a Gene Ontology molecular function

Genes (39):
asic1a asic1c asic4a asic4b cacna1g cacna1ha cacna1hb cacna1ia chrna1 cnga2a gjd2b kcnh6a p2rx4a piezo1 rltgr scn12aa scn1laa scn1lab scn4aa scn4ab scn8aa scn8ab si:ch73-193i2 si:dkey-11f4 si:dkey-15b23
tmc1 tmc2a tmc2b tmc4 tmc5 tmc6b tmc8 tpte trpa1a trpa1b trpn1 trpv1 trpv4 trpv6
